Organism: Mus musculus
Source: miEAA, NPInter precursor

microRNAs (1):
mmu-mir-455

microRNA set: NONMMUG026150
